Organism: Mus musculus (genes given as human orthologs)
Source: Harmonizome dataset MPO Gene-Phenotype Associations
Set type: phenotype
Association: gene-phenotype associations from phenotyping studies of knockout mice
Measurement: association by various assays depending on phenotype

Genes (20):
BMP7, BNC2, CDON, DLX2, DLX5, EDNRB, EYA1, FOXF2, GLG1, GLI2, HAND2, JAG2, MN1, MSX1, PAX6, PAX9, PRRX1, RSPO2, TGFB2, ZEB1

Gene list: abnormal maxillary shelf morphology
any structural anomaly of the bony projection of the maxilla that normally fuses with palatine shelf to form secondary (hard) palate (Mammalian Phenotype Ontology, MP_0004538)
Link: http://www.informatics.jax.org/searches/Phat.cgi?id=MP:0004538
